HLF (HLF transcription factor, PAR bZIP family member)
Homo sapiens, DoRothEA, low-confidence levels D and E

Confidence scale: A (highest, curated) to E (lowest, predicted from motifs or co-expression)

Confidence E, negative mode of regulation (1):
- RUNX1 (RUNX family transcription factor 1)

Confidence E, positive mode of regulation (1003):
AACS AARD AASDHPPT AASS ABCA8 ABCB7 ABHD11 ABHD5 ABR ACACB ACOT11 ACOX2 ACOX3 ACRBP ACSL6 ADAM11 ADAM17 ADAM22 ADAM28 ADAMTS18 ADAMTSL2 ADAR ADCY2 ADGRA3 ADGRF1
ADGRG1 ADGRG4 ADH1B AFF1 AGMO AGPAT1 AGTR1 AHCTF1 AIFM2 AJAP1 AK4 AKAP17A AKR1C1 AKR1D1 AKTIP ALDH18A1 ALDH1A1 ALDH1L1 ALDH3A1 ALDH4A1 ALDH7A1 ALG8 ALKBH8 AMELY AMIGO1
AMOT ANGPTL1 ANK2 ANKRD33B ANKRD9 ANTXR2 ANXA8 APBA3 APBB2 APCDD1 AQP9 ARHGAP10 ARHGAP12 ARHGAP22 ARHGEF25 ARHGEF26 ARHGEF28 ARHGEF9 ARL13A ARMCX5 ARPC5L ART3 ASPA ASPH ATF6
ATMIN ATP1A2 ATP23 ATP2B4 ATP2C2 ATP6V0E1 ATP8A1 ATP8B3 B3GALT2 B3GNT5 B4GALT3 B4GAT1 BATF BATF3 BBS2 BBS9 BCKDHB BCL7A BDH2 BEND5 BEX4 BHLHE41 BHMT2 BICRAL BMPR1B
BRD4 BRWD1 BSPRY BTC BTNL9 BYSL BZW2 C1orf115 C1orf21 C1orf87 C1QTNF3 C1QTNF7 C22orf31 C4orf36 CA11 CA6 CAB39L CACNA1H CALCR CALD1 CAMK2G CAMTA1 CAP2 CAPS2 CARF
CASQ2 CAV1 CAVIN2 CC2D2A CCBE1 CCDC126 CCDC158 CCDC171 CCDC30 CCDC47 CCDC80 CCDC82 CCL1 CCL25 CCL26 CCNB1IP1 CCNG2 CCPG1 CD96 CDH13 CDH2 CDK16 CDKL5 CDKN1C CDNF
CDON CELF1 CELF2 CEP192 CEP350 CEP76 CERS3 CES1 CFHR5 CFL2 CHD2 CHD6 CHI3L1 CHN1 CHN2 CHPT1 CIART CIPC CLGN CLIC1 CLIP3 CNKSR2 CNOT10 CNST CNTN1
CNTNAP3B COASY COBLL1 COL12A1 COL15A1 COL21A1 COL4A5 COL4A6 COL6A6 COL8A1 COLQ COMMD1 COQ7 COX7A1 CPLX4 CPM CRELD1 CRTAP CRY2 CRYBA4 CS CSF3R CSNK1G2 CTAGE9 CTDSP2
CTNNA2 CTNNA3 CTPS1 CTPS2 CTSF CTSO CTTNBP2 CXCL17 CXCL9 CYBB CYBRD1 CYFIP2 CYP20A1 CYP2C8 CYP2E1 CYP2R1 CYP3A5 CYS1 DBP DCBLD2 DCLK2 DDX42 DEFB1 DEFB134 DENND11
DENND2D DEPP1 DGCR8 DGKG DHRS12 DHRS9 DHX35 DHX37 DICER1 DIO2 DIP2C DIRAS3 DIXDC1 DKK3 DLG2 DLK1 DLX3 DMD DMGDH DNAAF9 DNAH17 DNAI7 DNAJB9 DNAJC9 DOCK2
DOP1A DORIP1 DPM1 DPP6 DPP8 DSE DSTN DUSP14 DYNC1I1 DYRK1A EAF2 ECI2 ECPAS EDEM2 EEF1E1 EEF2 EEF2K EFCAB13 EGFR EHBP1 EHD1 EID1 EIF2B1 EIF4E3 EIF5AL1
ELMO2 ELP1 EMC1 EMILIN3 EML5 EMSY ENOX1 EP300 EPDR1 EPHA4 EPHA7 EPHX1 EPM2A ERGIC1 ERICH5 ETV4 EVC F11 FAAP20 FAM117A FAM149A FAM227B FAM47E FAM76A FAM8A1
FANCI FARSA FAT3 FAT4 FAXDC2 FBXL22 FBXO15 FBXO28 FBXO3 FBXO32 FBXO36 FBXO46 FGF12 FGF21 FGL1 FHL1 FKBP1A FKBP9 FLNB FN3K FNDC4 FOLH1 FOXJ2 FOXL2 FOXO1
FOXP2 FOXRED2 FPGT-TNNI3K FRMD3 FRZB FSCN1 FUT1 FXYD1 FXYD6 FZD7 GABRB3 GABRR2 GALM GATM GCH1 GCKR GDF10 GET1 GHR GLG1 GLI3 GLRB GNB1 GNPNAT1 GOLGA5
GOLGB1 GPAM GPC4 GPD1L GPLD1 GPM6A GPR84 GPRASP1 GPRASP2 GRAMD2B GREB1 GRHL2 GRIK2 GSDMC GSTA4 GSTM3 GUSB H2AC25 H2AZ2 H4C2 HBG1 HBG2 HDDC2 HDGF HECW2
HEMGN HIPK3 HLA-DQB1 HLTF HMBOX1 HMGB4 HMGCR HMGN3 HNRNPA3 HOGA1 HOMER2 HOOK2 HPS4 HPS6 HRK HS3ST5 HSD17B1 HSPA2 HSPE1 HYKK HYOU1 ICA1L IFT52 IL11RA IL6R
IQCK IRAK3 IRF2BP1 ISG20 ITM2B ITPRID1 IYD JAKMIP3 JAM2 JDP2 JMJD1C JMY JPT1 KANK1 KANK2 KAT6B KBTBD7 KCNB1 KCNE3 KCNJ1 KCNMA1 KCNMB1 KCNMB2 KCNN4 KCTD16
KEL KIF1A KIF3A KLF12 KLHDC2 KLHDC4 KLHDC9 KLHL7 KMT2E KPNA7 KRTAP19-5 KRTAP19-6 KRTAP19-7 KRTAP21-1 KRTAP21-2 KRTAP23-1 KY L3MBTL4 LAMP5 LANCL1 LARS2 LCA5L LDB3 LDHD LGALSL
LGSN LIFR LIG4 LIPG LIPM LMNB1 LMNB2 LMO3 LMOD1 LMOD3 LMTK3 LONP2 LONRF1 LONRF3 LPA LRIG3 LRRC23 LRRC31 LRRC49 LRRC59 LRRK2 LRRN3 LRSAM1 LSM12 LSMEM2
LTV1 LXN LYPLA2 LYRM9 LYST LZTFL1 M1AP MACF1 MACO1 MACROD2 MAEL MAGEE1 MAGI2 MAGOH MALRD1 MAMDC2 MAML3 MAP3K11 MAP3K2 MAP3K7 MAP3K8 MAP6 MAP7D3 MAPK10 MAPK4
MAPKAPK2 MARCHF7 MCL1 MCM5 MCMBP MCTP1 MCUR1 MED30 MEF2A MEIS1 MEIS2 MFF MGST1 MIA2 MITF MKNK2 MKS1 MMS19 MNDA MOCS3 MOSPD3 MPDZ MPG MPP2 MRC2
MRO MROH8 MRPL50 MRPL54 MS4A6A MT1M MTCL1 MTFP1 MTTP MUC15 MUC21 MYBPHL MYDGF MYEOV MYH11 MYO1A MYRIP NAA60 NANS NAV2 NBEA NCOR1 NDE1 NDP NDRG2
NDST3 NDUFB3 NECAB1 NECTIN4 NEGR1 NEU1 NEXN NF1 NFIA NFIL3 NFIX NGDN NGEF NIBAN1 NIF3L1 NINJ2 NIT1 NKAIN2 NLRC4 NMNAT3 NOLC1 NOP58 NPAS2 NPTX1 NR1D2
NR3C1 NR3C2 NRAP NREP NRIP1 NRK NRXN1 NT5C2 NT5DC3 NTMT1 NTN4 NUBP1 NUP35 NUTF2 NXPH3 OBSL1 OGDH OGT OLFML2A OMD OPALIN OR10AG1 OR10G8 OR10G9 OR13C2
OR13C5 OR1J2 OR2A1 OR2F1 OR2L5 OR5AK2 OR5M3 OSCP1 OSER1 OTOR OTUD6B OXCT1 OXR1 PAK1 PAK3 PALMD PARD3B PARP15 PARP2 PATJ PBLD PBX1 PCDH10 PCDHA5 PDGFC
PDLIM5 PDZRN3 PDZRN4 PEBP1 PECR PER1 PER2 PER3 PEX19 PFAS PGAP6 PGM5 PGR PGRMC1 PHACTR3 PHF10 PHF20L1 PIK3C2A PIK3R1 PIP4K2B PIPOX PITPNM1 PITPNM3 PKD1L2 PKD2
PKM PLAAT5 PLAC1 PLCB4 PLCXD2 PLEKHA5 PLEKHB2 PLEKHJ1 PLK4 PLN PNP PNPLA1 POC1A POLI POLR1B POLR3D POMP POSTN POU2AF3 POU2F1 POU5F1B PPFIA1 PPFIBP1 PPM1A PPM1L
PPP1CB PPP1CC PPP1R12A PPP1R12B PPP1R13B PPP1R14B PPP1R9A PPP2R1B PPP2R2B PPP6C PREB PREX2 PRIMA1 PRKACB PRKG1 PRKN PRLR PRNP PROCR PRPS2 PSMB5 PSMC2 PTCH1 PTK2B PTPN13
PTPN20 PWP2 PYCR1 QPRT QRFPR R3HDM4 RAB3A RAB40AL RAB40B RABGAP1 RABGAP1L RABGEF1 RAD51D RADIL RALGDS RANGAP1 RAPGEF2 RARB RASEF RBBP7 RBFOX1 RBFOX2 RBM24 RBM43 RCAN2
REEP1 RERG REV1 RGN RGPD1 RGS18 RGS5 RGS7BP RHBDF1 RHCE RIMKLB RIOK3 RIPK4 RNASE3 RNF150 RNF180 RNF19A RPE RPL21 RPL23 RPL3 RPS7 RRAGB RRBP1 RSU1
RTL8B RXRB RYR2 RYR3 SAC3D1 SACK1G SALL2 SATB1 SAXO6 SCN1A SCN2A SCN7A SDC2 SDHAF1 SEC16B SEC61A1 SEC62 SELENBP1 SELENOP SEMA3B SERP1 SERPINB6 SERPINH1 SF3A2 SGF29
SH3BGRL3 SH3D19 SH3GL2 SH3KBP1 SHANK2 SHC4 SHLD2 SHMT2 SIAE SIPA1L1 SIRAL1 SLC12A3 SLC16A12 SLC16A2 SLC17A2 SLC20A2 SLC23A1 SLC24A1 SLC24A5 SLC25A19 SLC25A24 SLC25A4 SLC2A4RG SLC30A9 SLC35C1
SLC36A1 SLC36A4 SLC38A9 SLC4A4 SLC4A8 SLC50A1 SLC52A2 SLC6A9 SLC9C2 SLIT2 SLITRK1 SLU7 SMAP2 SMARCAD1 SMIM10L2A SMIM10L2B SMTNL2 SNAPC1 SNCB SORBS2 SORT1 SOX13 SOX5 SOX6 SPATA6
SPATA7 SPEF2 SPIB SPRR2A SRSF11 SSPN ST6GALNAC4 STAMBPL1 STK17B STMN1 STX7 STYK1 SUMO2 SUN1 SUPV3L1 SVIL SYBU SYMPK SYNCRIP SYNE1 SYNE2 SYNM SYT1 SYT2 SYT7
SYT9 TACR2 TAF13 TAFA5 TAGAP TARS1 TBC1D4 TBCCD1 TCEA3 TCF21 TCTN2 TEAD4 TECRL TEF TENM1 TENT5B TET2 TEX47 TFDP2 TFEB THBS1 THRA THRB TIMM44 TJP2
TK1 TLCD3A TLN2 TLNRD1 TM4SF4 TM6SF1 TM9SF3 TMEM150B TMEM150C TMEM185A TMEM208 TMEM220 TMEM237 TMEM252 TMEM33 TMEM38A TMEM47 TMOD3 TNC TNFRSF19 TNIP2 TNRC18 TNRC6A TNRC6C TNS1
TNS4 TOP1 TPH2 TRAK1 TRDN TREML4 TRIB1 TRIM2 TRIM22 TRIM45 TRIM50 TRIM74 TRMT61B TRPC1 TRPC4 TRPM8 TSPAN31 TSPYL1 TTC21B TTC8 TUB TUT7 TXNDC15 TXNDC16 TYMP
TZMP1 UACA UAP1 UBA6 UBE2S UBLCP1 UBQLN1 UBR4 UBXN10 UBXN4 UGT2A2 UMAD1 UNC80 USB1 USP29 USP3 USP30 USP33 USP54 VAMP2 VAV3 VDAC1 VIM VIPR1 VIRMA
VIT VKORC1L1 VNN1 VPS35L VWA3A WAPL WDR4 WDR81 WEE1 WNK2 WNT16 WRN YIPF7 ZBED3 ZBTB10 ZBTB33 ZBTB4 ZBTB44 ZBTB7A ZBTB8A ZC3H6 ZCCHC2 ZCWPW2 ZDHHC1 ZDHHC14
ZFR ZHX3 ZNF189 ZNF214 ZNF25 ZNF391 ZNF395 ZNF449 ZNF451 ZNF460 ZNF486 ZNF521 ZNF529 ZNF626 ZNF641 ZNF654 ZNF706 ZNF711 ZNF737 ZNF839 ZNF90 ZNFX1 ZNRF3 ZRANB1 ZSCAN18
ZSCAN5A ZSWIM5 ZYG11B
